XylR iModulon
Escherichia coli K-12 MG1655, iModulonDB, dataset precise815

Regulator: Crp and XylR
Category: Carbon Metabolism
Overlap with the known regulon: precision 50%, recall 88%
Method: independent component analysis of an RNA expression compendium
Expression variance explained: 0.22%

Member genes:
- yagG (b0270): putative D-xylonate transporter YagG [Carbohydrate transport and metabolism]
- yagH (b0271): CP4-6 prophage; putative xylosidase/arabinosidase [Carbohydrate transport and metabolism]
- yiaA (b3562): conserved inner membrane protein YiaA [Function unknown]
- yiaB (b3563): conserved inner membrane protein YiaB [Function unknown]
- xylB (b3564): xylulokinase [Nucleotide transport and metabolism]
- xylA (b3565): xylose isomerase [Carbohydrate transport and metabolism]
- xylF (b3566): xylose ABC transporter periplasmic binding protein [Carbohydrate transport and metabolism]
- xylG (b3567): xylose ABC transporter ATP binding subunit [Carbohydrate transport and metabolism]
- xylH (b3568): xylose ABC transporter membrane subunit [Carbohydrate transport and metabolism]
- xylR (b3569): DNA-binding transcriptional dual regulator XylR [Transcription]
- yicI (b3656): alpha-D-xyloside xylohydrolase [Carbohydrate transport and metabolism]
- yicJ (b3657): putative xyloside transporter YicJ [Carbohydrate transport and metabolism]
- yjbT (b4620): PF17089 family protein YjbT [Function unknown]
- xylE (b4031): D-xylose:H(+) symporter [Amino acid transport and metabolism]
